Organism: Rattus norvegicus
Source: Gene Ontology annotations
Aspect: molecular function
Evidence codes: IBA biological aspect of ancestor; IDA direct assay; IEA electronic annotation; IMP mutant phenotype; ISO sequence orthology

Genes annotated directly (1):
- Qdpr: enables, IMP PMID:1898002; IDA PMID:660556; IMP PMID:8262916; IEA; 2 more

GO term: 6,7-dihydropteridine reductase activity
Catalysis of the reaction: NAD(P)+ + 5,6,7,8-tetrahydropteridine = NAD(P)H + H+ + 6,7-dihydropteridine.
Identifier: GO:0004155
Synonyms: dihydropteridine reductase activity
Parent terms: is a oxidoreductase activity, acting on the CH-NH group of donors, NAD or NADP as acceptor
